Organism: Danio rerio
Source: FishEnrichr library Phenotype GeneRIF Predicted zscore
Set type: genes predicted for the term from their co-expression with genes already linked to it

Genes (75):
- acvr2ba (activin A receptor type 2Ba)
- ajuba (ajuba LIM protein)
- akt2 (AKT serine/threonine kinase 2)
- amotl2a (angiomotin like 2a)
- arf1 (ARF GTPase 1)
- atr (ATR checkpoint kinase)
- aurkb (aurora kinase B)
- bace2 (beta-secretase 2)
- cdt1 (chromatin licensing and DNA replication factor 1)
- chd7 (chromodomain helicase DNA binding protein 7)
- ctnna1 (catenin alpha 1)
- ctnnb2 (catenin, beta 2)
- ddx46 (DEAD-box helicase 46)
- dock1 (dedicator of cytokinesis 1)
- dtl (denticleless E3 ubiquitin protein ligase adapter)
- dvl2 (dishevelled segment polarity protein 2)
- ephb4b (eph receptor B4b)
- esco2 (establishment of sister chromatid cohesion N-acetyltransferase 2)
- fbl (fibrillarin rRNA 2'-O-methyltransferase)
- fbn3 (fibrillin 3)
- fgfr1a (fibroblast growth factor receptor 1a)
- gdf6a (growth differentiation factor 6a)
- gja4 (gap junction protein alpha 4)
- gli2a (GLI family zinc finger 2a)
- gna13b (G protein subunit alpha 13b)
- gpc4 (glypican 4)
- gspt1l (G1 to S phase transition 1, like)
- hars (histidyl-tRNA synthetase)
- hcfc1a (host cell factor C1a)
- heatr1 (HEAT repeat containing 1)
- iars1 (isoleucyl-tRNA synthetase 1)
- igf2bp1 (insulin like growth factor 2 mRNA binding protein 1)
- kita (KIT proto-oncogene, receptor tyrosine kinase a)
- krt8 (keratin 8)
- lama1 (laminin subunit alpha 1)
- lamb1a (laminin subunit beta 1a)
- lnx2b (ligand of numb-protein X 2b)
- med24 (mediator complex subunit 24)
- mitfa (melanocyte inducing transcription factor a)
- mmp15b (matrix metallopeptidase 15b)
- ncapd2 (non-SMC condensin I complex, subunit D2)
- ncaph (non-SMC condensin I complex, subunit H)
- nucleolin (nucleolin multifunctional protein)
- oca2 (oculocutaneous albinism II)
- paics (phosphoribosylaminoimidazole carboxylase, phosphoribosylaminoimidazole succinocarboxamide synthetase)
- pard6gb (par-6 family cell polarity regulator gamma b)
- pmela (premelanosome protein a)
- pwp2h (PWP2 small subunit processome component)
- rab11a (RAB11a, member RAS oncogene family)
- rac1a (Rac family small GTPase 1a)
- racgap1 (Rac GTPase activating protein 1)
- rad21a (RAD21 cohesin complex component a)
- rarab (retinoic acid receptor, alpha b)
- ror2 (receptor tyrosine kinase-like orphan receptor 2)
- rpl5a (ribosomal protein L5a)
- sae1 (SUMO1 activating enzyme subunit 1)
- slc24a5 (solute carrier family 24 member 5)
- slc45a2 (solute carrier family 45 member 2)
- smad5 (SMAD family member 5)
- smarca4a (SWI/SNF related BAF chromatin remodeling complex subunit ATPase 4a)
- smarcc1a (SWI/SNF related BAF chromatin remodeling complex subunit C1a)
- smo (smoothened, frizzled class receptor)
- sox10 (SRY-box transcription factor 10)
- ssrp1a (structure specific recognition protein 1a)
- tars1 (threonyl-tRNA synthetase 1)
- tjp3 (tight junction protein 3)
- tnpo2a (transportin 2a)
- tspan36 (tetraspanin 36)
- ttk (ttk protein kinase)
- uhrf1 (ubiquitin-like with PHD and ring finger domains 1)
- vangl2 (VANGL planar cell polarity protein 2)
- vclb (vinculin b)
- wnt5b (wingless-type MMTV integration site family, member 5b)
- wnt9a (wingless-type MMTV integration site family, member 9A)
- znf574 (zinc finger protein 574)

Gene list: melanoblast
